Organism: Homo sapiens
Source: Harmonizome dataset HPO Gene-Disease Associations
Set type: phenotype
Association: gene-phenotype associations by mapping disease genes to disease phenotypes
Measurement: association by data aggregation

Genes (15):
ABCA4 C1QTNF5 CACNA1F COL4A1 FLVCR1 KCNV2 MFN2 MTRFR OPA1 PROM1 PRPF3 RAB28 RBP3 RLBP1 TMEM126A

Gene set: scotoma
Link: http://compbio.charite.de/hpoweb/showterm?id=HP:0000575
